SNU423 LIVER TenPx42
Homo sapiens, Enrichr library CCLE Proteomics 2020

Set type: proteins with high abundance in a cell line or tissue by mass spectrometry
Resource: https://portals.broadinstitute.org/ccle

Genes (382):
ABCB7 ABHD12 ABI3BP ABLIM1 ACOT9 ACTA2 ACTB ACTN1 ACTN2 ADAM12 ADGRE2 AGA AGPAT1 AKAP17A ALDH18A1 ALOX5AP ANAPC1 ANAPC2 ANGEL1 ANKRD26 ANO10 ANO6 AP2A1 AP2A2 AP2B1
AP2S1 AP3M1 API5 ARHGAP18 ARHGAP42 ARHGEF18 ARMCX3 ASTE1 ATF7IP2 ATG9A ATP7A B3GAT3 BABAM2 BCLAF3 BMP1 BRCC3 BRWD3 BSG BTAF1 BTN2A1 C1orf50 C6orf136 CAPZB CARD19 CCDC57
CCDC71 CCDC80 CD151 CD274 CDC50A CDH13 CDH4 CDK19 CDK5RAP1 CDK5RAP3 CDK7 CDKAL1 CEMIP2 CEP250 CEP290 CHID1 CHPF CKAP4 CLIP4 CNN1 CNN3 COL13A1 COL1A2 COL6A2 COL6A3
COL8A1 COLGALT1 COX15 CPA4 CPM CPPED1 CRTAP CSGALNACT2 CTHRC1 CTNNAL1 CUL4B CXADR CYP20A1 DAPK1 DAPK3 DCBLD1 DDO DDX41 DHX16 DHX32 DHX57 DHX58 DIPK1A DIS3L DNAJC25
DST DTNB DYNLT2B DYNLT3 DYSF EDIL3 EEA1 EHD2 EMC6 EMC7 ERCC6 F2R FAAP100 FAM8A1 FARS2 FBLIM1 FBN1 FER1L5 FEZ1 FILIP1L FLCN FLNA FLNC FMNL3 FOXRED1
FUNDC2 FYCO1 FYN GALC GANAB GAS6 GATB GBF1 GDPD1 GFRA1 GHITM GK GLB1 GLIPR1 GNA11 GNAI2 GNAQ GYG2 HAPLN1 HCCS HHIPL2 HTR2B HUWE1 ICAM1 ICOSLG
IFT140 IGF2BP1 IL17RC IL4I1 JPH2 KATNIP KDM5C KIAA0586 KIF13A KIF24 KISS1 KLHL27 KLHL4 KPNA1 KPNA3 L3HYPDH LACTB LAMP1 LAMP2 LFNG LMOD1 LOXL2 LRIG1 LRP1 LRSAM1
LRWD1 LYRM4 MACF1 MAF MAGED1 MAN1B1 MAP3K7 MAPKAP1 MARCHF5 MDGA1 MELK METTL15 MLH1 MMGT1 MORF4L2 MOSPD1 MOSPD2 MOXD1 MRC2 MRPS14 MRPS27 MRS2 MTCH1 MTCH2 MYADM
MYRF NDST1 NDUFAF7 NDUFB11 NEK6 NEMP2 NF2 NGFR NID2 NKTR NKX2-2 NLRC5 NME6 NR2F1 NRM NSDHL NTM NUP107 NUP133 NUP155 NUP205 NUP88 NUP93 NXT2 OAT
ODF2L OGT OLFML2A OSBPL8 OTC P4HA2 PACC1 PAK1IP1 PCDHGB3 PDCD1LG2 PDE5A PDP2 PDPR PDZD2 PELO PET100 PEX26 PEX3 PGM3 PI4K2A PIAS3 PICALM PLA2G15 PLOD1 PLOD2
PLOD3 PLXNA3 PNPLA6 POLG POLK POLL POMT2 POTEF POTEI PPP2R5D PPP4R3B PRCP PSG1 PSG6 PSG9 PSMD11 PSMD13 PTPRB PXDN QARS QPCTL QRSL1 RAB1B RAB22A RAB23
RAB32 RAP2C RARS2 RB1CC1 RETREG2 RFWD3 RGL2 RICTOR RMND1 RNF145 RPP38 RPS6KA6 RRAS RRAS2 RSPRY1 RTL8A RUFY2 SAYSD1 SCCPDH SEC22B SEC63 SEMA7A SERPINB7 SFRP1 SGSH
SH3BP4 SHISA4 SLAMF7 SLC25A18 SLC25A31 SLC25A5 SLC25A6 SLC27A1 SLC35B3 SLC9A7 SLFN14 SMPD2 SMPDL3A SMS SMURF2 SNAP91 SNX14 SNX30 SNX4 SNX7 SPARC SPNS1 SRGN STX10 STX12
STX5 STX8 SYNE1 TAF6L TAFAZZIN TAMM41 TBC1D20 TBC1D22A TBC1D23 TCHH TFB1M TGFBR1 TIMMDC1 TM9SF3 TMEM109 TMEM132A TMEM14C TMEM181 TMEM222 TMPPE TMUB2 TNK2 TNS2 TOGARAM1 TPM1
TPM4 TRAF1 TRAM2 TRHDE TRIM55 TRIM56 TRIO TRIP12 UBE2J1 UCK1 UFL1 UGT1A6 URGCP USP11 USP54 USP9X VAMP2 VAMP5 VAMP7 VCAN VKORC1 WDR13 WNT5B XDH XRCC6
ZBTB4 ZBTB40 ZBTB41 ZER1 ZNF451 ZNF536 ZNF579
